neuroblast NB3-3
Drosophila melanogaster, Alliance of Genome Resources curated wild-type expression

Neuroblast that delaminates predominantly at S4 (Schmid et al., 1999). Its first embryonic division produces a ganglion mother cell, which generates a motor neuron (Baumgardt et al., 2014; Wang et al., 2022). Subsequent divisions are type 0, self-renewing and directly producing EL neurons as a Notch OFF hemilineage (Baumgardt et al., 2014; Wang et al., 2022). In the embryo, one of these neuroblasts can be found in each hemisegment from S2-A9 (Birkholz et al., 2013; Urbach et al., 2016). In the larva, it resumes proliferation in all thoracic segments (Lacin and Truman, 2016). The neurons that develop from this neuroblast after larval hatching form postembryonic lineage 8 (Lacin and Truman, 2016).

Identifier: FBbt:00001422
Synonyms: lineage 8 neuroblast; lineage NB3-3 neuroblast; NB 8; neuroblast 8; neuroblast NB3-3
Parent terms: is a stage 4 neuroblast; is a segmentally-repeated neuroblast

Genes expressed here (10):
- eg (eagle): (embryonic stage 11, RNA in situ) PMID:8625804; (embryonic stage 11, RNA in situ) PMID:11071757; 5 more
- NetA (Netrin-A): (embryonic stage 11, RNA in situ) PMID:20223758
- Kr (Kruppel): (embryonic stage 10, immunohistochemistry) PMID:18948419
- ems (empty spiracles): (embryonic stage, immunohistochemistry) PMID:26975248; (larval stage, immunohistochemistry) PMID:26975248
- svp (seven up): (embryonic stage 11, in situ reporter) PMID:1295739
- klu (klumpfuss): (embryonic stage 11, immunohistochemistry) PMID:9192868
- cas (castor): (embryonic stage, RNA in situ) PMID:1339340; (embryonic stage 11, immunohistochemistry) PMID:11071757; 1 more
- run (runt): (embryonic stage, immunohistochemistry) PMID:26975248; (larval stage, immunohistochemistry) PMID:26975248
- E(spl)m8-HLH (Enhancer of split m8, helix-loop-helix): (embryonic stage 13, in situ reporter) PMID:27070787
- pdm2 (POU domain protein 2): (embryonic stage 11, immunohistochemistry) PMID:18948419
